Organism: Mus musculus
Source: Mouse Genome Informatics, Mammalian Phenotype annotations of single-gene genotypes

Genes whose perturbation gives this phenotype (11):
- Pam (peptidylglycine alpha-amidating monooxygenase): Pam<tm1Jep>/Pam<tm1Jep> PMID:16225857
- Zmynd11 (zinc finger, MYND domain containing 11): Zmynd11<em1(IMPC)Wtsi>/Zmynd11<em1(IMPC)Wtsi>
- D930028M14Rik (RIKEN cDNA D930028M14 gene): D930028M14Rik<tm1a(EUCOMM)Wtsi>/D930028M14Rik<tm1a(EUCOMM)Wtsi>
- Traf6 (TNF receptor-associated factor 6): Traf6<tm2a(EUCOMM)Wtsi>/Traf6<tm2a(EUCOMM)Wtsi>
- Trp53bp2 (transformation related protein 53 binding protein 2): Trp53bp2<tm1Xlu>/Trp53bp2<tm1Xlu> PMID:27447114
- Atp11a (ATPase, class VI, type 11A): Atp11a<tm1a(KOMP)Wtsi>/Atp11a<tm1a(KOMP)Wtsi>
- Psph (phosphoserine phosphatase): Psph<tm1a(EUCOMM)Hmgu>/Psph<tm1a(EUCOMM)Hmgu>
- Chst11 (carbohydrate sulfotransferase 11): Chst11<tm1a(KOMP)Wtsi>/Chst11<tm1a(KOMP)Wtsi>
- Adm (adrenomedullin): Adm<tm1Hku>/Adm<tm1Hku> PMID:11602502
- 1700067K01Rik (RIKEN cDNA 1700067K01 gene): 1700067K01Rik<tm2a(KOMP)Wtsi>/1700067K01Rik<tm2a(KOMP)Wtsi>
- Slc25a20 (solute carrier family 25 (mitochondrial carnitine/acylcarnitine translocase), member 20): Slc25a20<tm1a(EUCOMM)Wtsi>/Slc25a20<tm1a(EUCOMM)Wtsi>

Phenotype: umbilical vein stenosis
abnormal narrowing or constriction of the unpaired umbilical vein that carries oxygenated, nutrient-rich blood from the placenta to the fetus
Identifier: MP:0012303
Parent terms: is a abnormal umbilical vein morphology; is a vein stenosis
